Organism: Schizosaccharomyces pombe
Source: Gene Ontology annotations
Aspect: molecular function
Evidence codes: ISS sequence or structural similarity

Genes annotated directly (1):
- SPOM_SPCC777.12C: enables, ISS

Further genes annotated to more specific terms (22):
- erv1 (sulfhydryl oxidase)
- grx5 (monothiol glutaredoxin Grx5)
- SPOM_SPBC21C3.12C (thioredoxin domain-containing protein)
- trr1 (thioredoxin reductase Trr1)
- txl1 (thioredoxin-1-like protein Txl1)
- erv2 (sulfhydryl oxidase)
- grx1 (glutaredoxin Grx1)
- trx1 (thioredoxin Trx1)
- pgr1 (glutathione reductase Pgr1;glutathione-disulfide reductase Pgr1)
- gst4 (glutathione S-transferase)
- ero11 (ER oxidoreductin Ero1a)
- grx2 (glutaredoxin Grx2)
- mia40
- pdi1
- mpd1 (thioredoxin family protein)
- pdi2
- trx2 (thioredoxin Trx2)
- ero12 (ER protein folding oxidoreductin Ero1b)
- pdi4
- grx4 (CIA machinery monothiol glutaredoxin Grx4)
- tpx1 (thioredoxin peroxidase Tpx1)
- grx3 (CIA machinery monothiol glutaredoxin Grx3)

GO term: disulfide oxidoreductase activity
Catalysis of the reaction: substrate with reduced sulfide groups = substrate with oxidized disulfide bonds.
Identifier: GO:0015036
Synonyms: disulphide oxidoreductase activity
Parent terms: is a oxidoreductase activity, acting on a sulfur group of donors
Child terms with annotated genes: protein-disulfide reductase activity (15); glutathione disulfide oxidoreductase activity (7); thiol oxidase activity (4)
